filamentous growth of a population of unicellular organisms in response to starvation
Candida tropicalis MYA-3404, Gene Ontology annotations

The process in which a group of unicellular organisms grow in a threadlike, filamentous shape in response to deprivation of nourishment.

Identifier: GO:0036170
Parent terms: is a response to starvation; is a filamentous growth of a population of unicellular organisms
Aspect: biological process
Evidence codes: IEA electronic annotation

Genes annotated directly: acts upstream of or within, IEA (186):
PMT6, CSR1, CBK1, RAV2, EDC3, SPT5, POP2, UME6, FCY2, SHA3, FGR32, SET3, FGR34, FGR39, CSC25, FGR15, VRP1, SIT4, CZF1, FAB1, SSK1, PEP7, CHT2, ASC1, CDS1,
MNN2, ASH1, TPK2, HGT12, CHO1, CTRG_03141, SMC5, CNB1, CTRG_03139, CTRG_03278, CEK1, HST7, CTRG_03204, CTRG_05175, FGR41, CLA4, DCK1, TSC2, PMT1, ARP2, CEK2, RCK2, PHHB, SKN7, FGR16,
CTRG_01783, CTRG_03079, VPS41, AFT2, TFG1, ADR1, TOP2, KEM1, CMP1, CTRG_02408, NIK1, MOB2, CTRG_05102, SNQ2, MDS3, MHP1, HEX3, CTRG_05905, TPI1, HDA1, FGR3, PLD1, VPS52, FCR1, STE13,
GPR1, WAL1, SHE3, MEP2, CTRG_03885, GIR2, GLN3, RHB1, CAT1, CDC19, GOA1, ARC40, TPS2, KAR3, BRG1, APM1, CTRG_05438, ZCF11, RIM9, DDR48, SNF4, BNI4, SCH9, FGR47, CSI2,
KIC1, UBR1, MKC1, CTRG_04096, OLE1, STE23, GPA2, BIG1, CTRG_04767, FGR27, CRZ1, IAH1, POB3, CTRG_02226, CTRG_04074, RFG1, FGR12, ECM29, PEP8, SNF5, FGR10, CTRG_02554, RAS2, ESS1, FGR2,
MYO5, MRP2, CYR1, RNR1, GPI7, OCH1, SPT6, RIM8, KRE5, VPS34, IRS4, BNI1, DCK2, PSD2, NOC2, SIN3, CDC39, BRE1, CCT8, CAS4, ECM4, MP65, PTC8, ERG1, CTRG_05586,
ECM25, RPL16A, GUP1, PSD1, ERG5, ALO1, SRR1, DAC1, YTM1, CDC5, DIP2, CTRG_02518, KIP4, FGR23, MAL2, CTRG_00600, ERG13, IPT1, BNA4, HYM1, SOG2, CTRG_01371, SNT1, CST20, RSR1,
CTRG_02770, RDI1, ESC4, CPH1, CTRG_05447, FGR29, CTRG_03152, PIN4, SUR7, NDH51, VID27
